microRNA set: ATP binding (GO:0005524) (part 1 of 2)
Species: Homo sapiens
Database: miEAA, GO Annotations indirect mature

microRNAs (2125):
hsa-miR-4309, hsa-miR-4314, hsa-miR-148b-5p, hsa-miR-5572, hsa-miR-296-5p, hsa-miR-449c-5p, hsa-miR-1227-3p, hsa-miR-6836-5p, hsa-miR-4456, hsa-miR-548s, hsa-miR-6845-3p, hsa-miR-8060, hsa-miR-548ba, hsa-miR-520a-3p, hsa-miR-570-3p, hsa-miR-5694, hsa-miR-152-5p, hsa-miR-3689b-3p, hsa-miR-6089, hsa-miR-5186, hsa-miR-6074, hsa-miR-6782-5p, hsa-miR-6515-3p, hsa-miR-7850-5p, hsa-miR-6790-3p,
hsa-miR-4639-5p, hsa-miR-4742-5p, hsa-miR-1537-5p, hsa-miR-200a-3p, hsa-miR-625-5p, hsa-miR-1276, hsa-miR-642b-3p, hsa-miR-224-5p, hsa-miR-661, hsa-miR-4482-5p, hsa-miR-6894-5p, hsa-miR-4686, hsa-miR-7160-5p, hsa-miR-451a, hsa-miR-6810-3p, hsa-miR-6878-3p, hsa-miR-509-5p, hsa-miR-1236-3p, hsa-miR-3914, hsa-miR-6801-3p, hsa-miR-5089-3p, hsa-miR-221-5p, hsa-miR-548i, hsa-miR-498-5p, hsa-miR-6884-5p,
hsa-miR-4728-5p, hsa-miR-4321, hsa-miR-6805-5p, hsa-miR-6834-3p, hsa-miR-4786-5p, hsa-let-7b-5p, hsa-miR-548z, hsa-miR-378h, hsa-miR-6720-3p, hsa-miR-331-3p, hsa-miR-2276-3p, hsa-miR-4486, hsa-miR-1199-5p, hsa-miR-24-1-5p, hsa-miR-3135b, hsa-miR-5579-5p, hsa-miR-3166, hsa-miR-193a-3p, hsa-miR-378a-5p, hsa-miR-1307-3p, hsa-miR-762, hsa-miR-548a-3p, hsa-miR-548b-5p, hsa-miR-3609, hsa-miR-6883-3p,
hsa-miR-4690-3p, hsa-miR-4296, hsa-miR-19a-5p, hsa-miR-197-3p, hsa-miR-4735-5p, hsa-miR-6516-5p, hsa-miR-5196-5p, hsa-miR-5787, hsa-miR-652-3p, hsa-miR-4725-5p, hsa-miR-206, hsa-miR-5090, hsa-miR-1468-3p, hsa-miR-1269a, hsa-miR-6802-5p, hsa-miR-5010-5p, hsa-miR-5584-3p, hsa-miR-6767-3p, hsa-miR-4479, hsa-miR-6884-3p, hsa-miR-548j-3p, hsa-miR-10a-3p, hsa-miR-3973, hsa-miR-4262, hsa-miR-4723-5p,
hsa-miR-4505, hsa-miR-6846-5p, hsa-miR-548y, hsa-let-7c-5p, hsa-miR-3926, hsa-miR-3649, hsa-miR-3127-3p, hsa-miR-5187-3p, hsa-miR-6511b-5p, hsa-miR-4781-3p, hsa-miR-4465, hsa-miR-3713, hsa-miR-6722-5p, hsa-miR-16-2-3p, hsa-miR-877-5p, hsa-miR-518a-5p, hsa-miR-153-3p, hsa-miR-3134, hsa-miR-3137, hsa-miR-1285-5p, hsa-miR-5011-5p, hsa-miR-4301, hsa-miR-98-5p, hsa-miR-1306-3p, hsa-miR-200b-3p,
hsa-miR-340-3p, hsa-miR-4718, hsa-miR-300, hsa-miR-493-3p, hsa-miR-130a-3p, hsa-miR-4497, hsa-miR-574-5p, hsa-miR-7-2-3p, hsa-miR-5001-5p, hsa-miR-651-5p, hsa-miR-20b-3p, hsa-miR-5087, hsa-miR-182-3p, hsa-miR-151a-3p, hsa-miR-33a-3p, hsa-miR-4325, hsa-miR-6499-3p, hsa-miR-208a-5p, hsa-miR-4687-3p, hsa-miR-4480, hsa-miR-4477a, hsa-miR-6784-3p, hsa-miR-6721-5p, hsa-miR-944, hsa-miR-520c-3p,
hsa-miR-139-3p, hsa-miR-3681-3p, hsa-miR-6858-3p, hsa-miR-2114-5p, hsa-miR-4738-3p, hsa-miR-552-5p, hsa-miR-30d-5p, hsa-miR-3165, hsa-miR-619-5p, hsa-miR-23b-5p, hsa-miR-1321, hsa-miR-6873-3p, hsa-miR-3620-5p, hsa-miR-619-3p, hsa-miR-371b-5p, hsa-miR-5585-5p, hsa-miR-4656, hsa-miR-6754-3p, hsa-let-7e-5p, hsa-miR-4790-3p, hsa-miR-4648, hsa-miR-4768-5p, hsa-miR-382-3p, hsa-miR-29c-3p, hsa-miR-6829-3p,
hsa-miR-9-3p, hsa-miR-506-5p, hsa-miR-6781-3p, hsa-miR-1252-5p, hsa-miR-4423-3p, hsa-miR-580-3p, hsa-miR-4324, hsa-miR-604, hsa-miR-6072, hsa-miR-3913-3p, hsa-miR-5189-5p, hsa-miR-6516-3p, hsa-miR-513c-3p, hsa-miR-550b-3p, hsa-miR-4761-5p, hsa-miR-6849-3p, hsa-miR-6800-5p, hsa-miR-151b, hsa-miR-517-5p, hsa-miR-637, hsa-miR-365b-3p, hsa-miR-6509-5p, hsa-miR-6506-5p, hsa-miR-3144-5p, hsa-miR-640,
hsa-miR-4443, hsa-miR-6860, hsa-miR-3191-5p, hsa-miR-3689d, hsa-miR-4261, hsa-miR-142-5p, hsa-miR-4673, hsa-miR-6840-5p, hsa-miR-4703-3p, hsa-miR-3117-3p, hsa-miR-2467-5p, hsa-miR-921, hsa-miR-1910-3p, hsa-miR-4531, hsa-miR-3614-5p, hsa-miR-6817-3p, hsa-miR-4446-3p, hsa-miR-5700, hsa-miR-4525, hsa-miR-5581-5p, hsa-miR-6793-3p, hsa-miR-593-3p, hsa-miR-6889-3p, hsa-miR-1291, hsa-miR-6787-3p,
hsa-miR-4299, hsa-miR-212-5p, hsa-miR-6825-5p, hsa-miR-128-1-5p, hsa-miR-4426, hsa-miR-6862-3p, hsa-miR-503-3p, hsa-miR-4468, hsa-miR-4273, hsa-miR-27a-3p, hsa-miR-6788-5p, hsa-miR-8084, hsa-miR-627-3p, hsa-miR-620, hsa-miR-3192-5p, hsa-miR-613, hsa-miR-383-5p, hsa-miR-204-5p, hsa-miR-197-5p, hsa-miR-513b-3p, hsa-miR-3162-3p, hsa-miR-371a-5p, hsa-miR-3691-3p, hsa-miR-92b-3p, hsa-miR-3672,
hsa-miR-575, hsa-miR-4645-5p, hsa-miR-644a, hsa-miR-6740-3p, hsa-miR-3679-5p, hsa-miR-1283, hsa-miR-658, hsa-miR-5699-5p, hsa-miR-4753-5p, hsa-miR-4269, hsa-miR-6501-3p, hsa-miR-6757-3p, hsa-miR-4731-3p, hsa-miR-4662a-5p, hsa-miR-5696, hsa-miR-3158-3p, hsa-miR-6768-5p, hsa-miR-6881-5p, hsa-miR-676-5p, hsa-miR-8080, hsa-miR-6867-3p, hsa-miR-4780, hsa-miR-634, hsa-miR-7109-5p, hsa-miR-145-5p,
hsa-miR-9-5p, hsa-miR-4650-5p, hsa-miR-6881-3p, hsa-miR-3176, hsa-miR-514b-5p, hsa-miR-4278, hsa-miR-4305, hsa-miR-5687, hsa-miR-6796-5p, hsa-miR-654-5p, hsa-miR-6763-5p, hsa-miR-365a-3p, hsa-miR-625-3p, hsa-miR-4316, hsa-miR-6887-3p, hsa-miR-4742-3p, hsa-miR-6751-3p, hsa-miR-4713-3p, hsa-miR-8054, hsa-miR-144-3p, hsa-miR-6804-3p, hsa-miR-1302, hsa-miR-92a-3p, hsa-miR-6864-3p, hsa-miR-1295a,
hsa-miR-4524b-3p, hsa-miR-6893-3p, hsa-miR-4758-3p, hsa-miR-4295, hsa-miR-150-3p, hsa-miR-3652, hsa-miR-6756-5p, hsa-miR-6736-5p, hsa-miR-6833-3p, hsa-miR-6777-3p, hsa-miR-337-3p, hsa-miR-6509-3p, hsa-miR-548bb-5p, hsa-let-7g-3p, hsa-miR-125b-5p, hsa-miR-29b-1-5p, hsa-miR-3908, hsa-miR-6501-5p, hsa-miR-3074-3p, hsa-miR-1470, hsa-let-7f-1-3p, hsa-miR-425-5p, hsa-miR-6733-3p, hsa-miR-4756-3p, hsa-miR-194-5p,
hsa-miR-6859-5p, hsa-miR-484, hsa-miR-504-5p, hsa-miR-6820-3p, hsa-miR-125a-5p, hsa-miR-490-5p, hsa-miR-3910, hsa-miR-876-5p, hsa-miR-618, hsa-miR-8074, hsa-miR-6131, hsa-miR-5580-5p, hsa-miR-6090, hsa-miR-642a-5p, hsa-miR-551b-5p, hsa-miR-5698, hsa-miR-125b-2-3p, hsa-miR-4424, hsa-miR-526b-5p, hsa-miR-1911-3p, hsa-miR-548l, hsa-miR-495-5p, hsa-miR-6775-3p, hsa-miR-548g-3p, hsa-miR-28-5p,
hsa-miR-6849-5p, hsa-miR-939-5p, hsa-miR-562, hsa-miR-6810-5p, hsa-miR-4700-3p, hsa-miR-6876-5p, hsa-miR-3616-5p, hsa-miR-378d, hsa-miR-3184-3p, hsa-miR-1271-3p, hsa-miR-450a-2-3p, hsa-miR-4272, hsa-miR-3714, hsa-miR-7847-3p, hsa-miR-6894-3p, hsa-miR-3180-3p, hsa-miR-126-3p, hsa-miR-3200-3p, hsa-miR-1277-5p, hsa-miR-4437, hsa-miR-570-5p, hsa-miR-4490, hsa-miR-6773-3p, hsa-miR-548q, hsa-miR-146b-5p,
hsa-miR-643, hsa-miR-378j, hsa-miR-198, hsa-miR-362-5p, hsa-miR-4448, hsa-miR-4430, hsa-miR-4652-5p, hsa-miR-6779-5p, hsa-miR-569, hsa-miR-4282, hsa-miR-4653-5p, hsa-miR-3663-5p, hsa-miR-1281, hsa-miR-3190-3p, hsa-miR-548b-3p, hsa-miR-6076, hsa-miR-5571-5p, hsa-miR-4714-5p, hsa-miR-4539, hsa-miR-548ah-5p, hsa-miR-26a-1-3p, hsa-miR-4690-5p, hsa-miR-548an, hsa-miR-205-3p, hsa-miR-4735-3p,
hsa-miR-3977, hsa-miR-185-3p, hsa-miR-518e-5p, hsa-miR-6795-5p, hsa-miR-196b-3p, hsa-miR-1298-3p, hsa-miR-141-3p, hsa-miR-222-3p, hsa-miR-4776-3p, hsa-miR-548p, hsa-miR-93-5p, hsa-miR-4736, hsa-miR-6731-3p, hsa-miR-6845-5p, hsa-miR-550a-5p, hsa-miR-503-5p, hsa-miR-151a-5p, hsa-miR-135b-3p, hsa-miR-6133, hsa-miR-548ar-3p, hsa-miR-767-3p, hsa-miR-516b-3p, hsa-miR-590-3p, hsa-miR-5089-5p, hsa-miR-4485-5p,
hsa-miR-4713-5p, hsa-miR-6500-3p, hsa-miR-22-5p, hsa-miR-505-5p, hsa-miR-4422, hsa-miR-4746-3p, hsa-miR-524-5p, hsa-miR-5582-3p, hsa-miR-4778-5p, hsa-miR-3666, hsa-miR-2681-3p, hsa-miR-3147, hsa-miR-361-5p, hsa-miR-146a-5p, hsa-miR-4700-5p, hsa-miR-576-5p, hsa-miR-27b-5p, hsa-miR-7111-5p, hsa-miR-550a-3p, hsa-miR-4666a-5p, hsa-miR-99b-3p, hsa-miR-382-5p, hsa-miR-513a-3p, hsa-miR-512-5p, hsa-miR-6716-3p,
hsa-miR-497-3p, hsa-miR-877-3p, hsa-miR-6802-3p, hsa-miR-3145-3p, hsa-miR-1297, hsa-miR-548as-3p, hsa-miR-518b, hsa-miR-2110, hsa-miR-6780a-5p, hsa-miR-4260, hsa-miR-4489, hsa-miR-548h-3p, hsa-miR-519b-5p, hsa-miR-6813-5p, hsa-miR-548as-5p, hsa-miR-3154, hsa-miR-4529-3p, hsa-miR-361-3p, hsa-miR-4268, hsa-miR-572, hsa-miR-6870-3p, hsa-miR-1246, hsa-miR-924, hsa-miR-192-3p, hsa-let-7f-5p,
hsa-miR-518c-5p, hsa-miR-365a-5p, hsa-miR-23a-3p, hsa-miR-499a-3p, hsa-miR-548e-5p, hsa-miR-4772-5p, hsa-miR-4775, hsa-miR-3130-5p, hsa-miR-9500, hsa-miR-3913-5p, hsa-miR-1343-3p, hsa-miR-6856-5p, hsa-miR-4654, hsa-miR-548o-3p, hsa-miR-578, hsa-miR-3937, hsa-miR-2861, hsa-miR-7151-5p, hsa-miR-4778-3p, hsa-miR-138-1-3p, hsa-miR-548a-5p, hsa-miR-1914-5p, hsa-miR-3153, hsa-miR-6165, hsa-miR-331-5p,
hsa-miR-8073, hsa-miR-4496, hsa-miR-532-5p, hsa-miR-4446-5p, hsa-miR-5739, hsa-miR-4307, hsa-miR-7111-3p, hsa-miR-6514-3p, hsa-miR-6512-3p, hsa-miR-200a-5p, hsa-miR-517a-3p, hsa-miR-517b-3p, hsa-miR-6085, hsa-miR-4802-5p, hsa-miR-4659a-3p, hsa-miR-802, hsa-miR-520b-3p, hsa-miR-937-3p, hsa-miR-1229-5p, hsa-miR-18a-3p, hsa-miR-3150b-3p, hsa-miR-670-5p, hsa-miR-4685-5p, hsa-miR-2053, hsa-miR-4433a-5p,
hsa-miR-6822-5p, hsa-miR-3138, hsa-miR-4503, hsa-miR-137-3p, hsa-miR-514a-3p, hsa-miR-3136-3p, hsa-miR-4528, hsa-miR-3119, hsa-miR-15b-5p, hsa-miR-4799-5p, hsa-miR-203a-3p, hsa-miR-1233-3p, hsa-miR-8057, hsa-miR-31-5p, hsa-miR-548am-5p, hsa-miR-5692a, hsa-miR-513c-5p, hsa-miR-711, hsa-miR-7158-3p, hsa-miR-6856-3p, hsa-miR-6803-5p, hsa-miR-543, hsa-miR-1231, hsa-miR-4510, hsa-miR-378a-3p,
hsa-miR-6083, hsa-miR-147a, hsa-miR-1185-5p, hsa-miR-4500, hsa-miR-6732-5p, hsa-miR-6868-5p, hsa-miR-10b-5p, hsa-miR-6812-5p, hsa-miR-5191, hsa-miR-6505-5p, hsa-miR-561-3p, hsa-miR-6827-5p, hsa-miR-6886-3p, hsa-miR-3605-3p, hsa-miR-617, hsa-miR-5691, hsa-miR-664b-3p, hsa-miR-4476, hsa-miR-3667-5p, hsa-miR-6842-5p, hsa-miR-3125, hsa-miR-6828-3p, hsa-miR-887-5p, hsa-miR-219a-1-3p, hsa-miR-202-5p,
hsa-miR-1908-5p, hsa-miR-6735-5p, hsa-miR-593-5p, hsa-miR-6769a-5p, hsa-miR-885-3p, hsa-miR-887-3p, hsa-miR-6891-3p, hsa-miR-4789-3p, hsa-miR-320b, hsa-miR-937-5p, hsa-miR-4795-3p, hsa-miR-2277-3p, hsa-miR-6743-5p, hsa-miR-6818-3p, hsa-miR-4514, hsa-miR-607, hsa-miR-6882-3p, hsa-miR-6515-5p, hsa-miR-20a-5p, hsa-miR-4652-3p, hsa-miR-891b, hsa-miR-4691-3p, hsa-miR-3116, hsa-miR-544b, hsa-miR-616-5p,
hsa-miR-1265, hsa-miR-6086, hsa-miR-10a-5p, hsa-miR-6749-3p, hsa-miR-98-3p, hsa-miR-6513-5p, hsa-miR-6761-5p, hsa-miR-449c-3p, hsa-miR-5571-3p, hsa-miR-519d-3p, hsa-miR-4312, hsa-miR-302b-3p, hsa-miR-4801, hsa-miR-30d-3p, hsa-miR-423-5p, hsa-miR-421, hsa-miR-653-3p, hsa-miR-670-3p, hsa-miR-4540, hsa-miR-548ah-3p, hsa-miR-2116-3p, hsa-miR-487a-3p, hsa-miR-199a-3p, hsa-miR-30c-2-3p, hsa-miR-6839-5p,
hsa-miR-25-5p, hsa-miR-3663-3p, hsa-miR-1287-3p, hsa-miR-520f-5p, hsa-miR-577, hsa-miR-5088-5p, hsa-miR-376c-3p, hsa-miR-3670, hsa-miR-6507-3p, hsa-miR-6888-3p, hsa-miR-135a-5p, hsa-miR-218-1-3p, hsa-miR-4709-5p, hsa-miR-126-5p, hsa-miR-3162-5p, hsa-miR-6821-5p, hsa-miR-3118, hsa-miR-1245b-3p, hsa-miR-6847-5p, hsa-miR-509-3p, hsa-miR-5580-3p, hsa-miR-597-3p, hsa-miR-4279, hsa-miR-8075, hsa-miR-16-5p,
hsa-miR-181a-2-3p, hsa-miR-2114-3p, hsa-miR-4659a-5p, hsa-miR-32-5p, hsa-miR-4454, hsa-miR-938, hsa-miR-335-5p, hsa-miR-101-3p, hsa-miR-642a-3p, hsa-miR-6788-3p, hsa-miR-4427, hsa-miR-6838-3p, hsa-miR-380-3p, hsa-miR-514a-5p, hsa-miR-8083, hsa-miR-1207-3p, hsa-miR-6879-5p, hsa-miR-6892-3p, hsa-miR-105-5p, hsa-miR-4644, hsa-miR-302f, hsa-miR-764, hsa-miR-4699-3p, hsa-miR-668-3p, hsa-miR-3115,
hsa-miR-545-5p, hsa-miR-4684-5p, hsa-miR-219a-5p, hsa-miR-4689, hsa-miR-523-5p, hsa-miR-6799-5p, hsa-miR-28-3p, hsa-miR-372-3p, hsa-miR-513b-5p, hsa-miR-761, hsa-miR-656-3p, hsa-miR-4487, hsa-miR-512-3p, hsa-miR-302e, hsa-miR-708-3p, hsa-miR-203a-5p, hsa-miR-6130, hsa-miR-362-3p, hsa-miR-891a-3p, hsa-miR-4252, hsa-miR-638, hsa-miR-519d-5p, hsa-miR-7106-3p, hsa-miR-5585-3p, hsa-miR-4463,
hsa-miR-6771-5p, hsa-miR-7856-5p, hsa-miR-612, hsa-miR-6816-5p, hsa-miR-4779, hsa-miR-4277, hsa-miR-6885-5p, hsa-miR-454-3p, hsa-miR-520d-5p, hsa-miR-8081, hsa-miR-24-3p, hsa-miR-411-5p, hsa-miR-6883-5p, hsa-miR-216a-3p, hsa-miR-129-2-3p, hsa-miR-210-3p, hsa-miR-6724-5p, hsa-miR-4722-5p, hsa-miR-4472, hsa-miR-106a-3p, hsa-miR-187-3p, hsa-miR-4494, hsa-miR-6809-3p, hsa-miR-539-3p, hsa-miR-6824-5p,
hsa-miR-23b-3p, hsa-miR-6764-3p, hsa-miR-5003-3p, hsa-miR-7703, hsa-miR-34a-3p, hsa-miR-491-3p, hsa-miR-3175, hsa-miR-139-5p, hsa-miR-4288, hsa-miR-6811-3p, hsa-miR-378f, hsa-miR-548n, hsa-miR-4441, hsa-miR-4799-3p, hsa-miR-548o-5p, hsa-miR-664a-5p, hsa-miR-1233-5p, hsa-miR-190a-5p, hsa-miR-6835-3p, hsa-miR-6872-3p, hsa-miR-6831-5p, hsa-miR-6837-3p, hsa-miR-1206, hsa-miR-1253, hsa-miR-122-5p,
hsa-miR-6753-5p, hsa-miR-766-3p, hsa-miR-124-5p, hsa-miR-5006-3p, hsa-miR-4711-5p, hsa-miR-6815-5p, hsa-miR-4717-5p, hsa-miR-3187-3p, hsa-let-7a-2-3p, hsa-miR-196a-5p, hsa-miR-1322, hsa-miR-299-5p, hsa-miR-4524b-5p, hsa-miR-4258, hsa-miR-3916, hsa-miR-103a-3p, hsa-miR-4668-5p, hsa-miR-520h, hsa-miR-770-5p, hsa-miR-936, hsa-miR-584-5p, hsa-miR-6507-5p, hsa-miR-4530, hsa-miR-410-3p, hsa-miR-1245a,
hsa-miR-4475, hsa-miR-19b-1-5p, hsa-miR-5001-3p, hsa-miR-6715a-3p, hsa-miR-6776-5p, hsa-miR-4639-3p, hsa-miR-1226-3p, hsa-miR-7114-3p, hsa-miR-4653-3p, hsa-miR-6751-5p, hsa-miR-4508, hsa-miR-6779-3p, hsa-miR-3915, hsa-miR-4721, hsa-miR-4271, hsa-miR-6080, hsa-miR-96-3p, hsa-miR-186-5p, hsa-miR-6798-3p, hsa-miR-6823-5p, hsa-miR-26a-2-3p, hsa-miR-338-5p, hsa-miR-5011-3p, hsa-miR-4767, hsa-miR-7978,
hsa-miR-6801-5p, hsa-miR-6786-5p, hsa-miR-216b-3p, hsa-miR-3622a-5p, hsa-miR-1251-5p, hsa-miR-6789-3p, hsa-miR-548bb-3p, hsa-miR-541-5p, hsa-miR-190a-3p, hsa-miR-99a-5p, hsa-miR-4428, hsa-miR-374c-5p, hsa-miR-6858-5p, hsa-miR-3174, hsa-miR-5193, hsa-miR-7114-5p, hsa-miR-5680, hsa-miR-4760-3p, hsa-miR-548az-5p, hsa-miR-5195-3p, hsa-miR-6742-3p, hsa-miR-5004-5p, hsa-miR-143-3p, hsa-miR-6759-5p, hsa-miR-6780a-3p,
hsa-miR-1909-3p, hsa-miR-7150, hsa-miR-7154-3p, hsa-miR-6735-3p, hsa-miR-4537, hsa-miR-376a-5p, hsa-miR-8062, hsa-miR-7152-5p, hsa-miR-4786-3p, hsa-miR-1292-5p, hsa-miR-6866-3p, hsa-miR-548ae-5p, hsa-miR-4697-3p, hsa-miR-1273h-5p, hsa-miR-6764-5p, hsa-miR-4694-5p, hsa-miR-204-3p, hsa-miR-500a-3p, hsa-miR-133a-5p, hsa-miR-5697, hsa-miR-4458, hsa-miR-95-5p, hsa-miR-1260a, hsa-miR-133b, hsa-miR-429,
hsa-miR-3646, hsa-miR-7975, hsa-miR-370-5p, hsa-miR-4638-5p, hsa-miR-7162-3p, hsa-miR-3117-5p, hsa-miR-526b-3p, hsa-miR-302d-3p, hsa-miR-892b, hsa-miR-1299, hsa-miR-4517, hsa-miR-378i, hsa-miR-615-3p, hsa-miR-6514-5p, hsa-miR-3622b-3p, hsa-miR-6807-3p, hsa-miR-3185, hsa-miR-4760-5p, hsa-miR-548f-3p, hsa-miR-3202, hsa-miR-6510-3p, hsa-miR-8485, hsa-miR-518c-3p, hsa-miR-4725-3p, hsa-miR-3605-5p,
hsa-miR-6792-5p, hsa-miR-6821-3p, hsa-miR-3664-5p, hsa-miR-4800-5p, hsa-miR-5706, hsa-miR-1245b-5p, hsa-miR-517c-3p, hsa-miR-6827-3p, hsa-miR-6853-3p, hsa-miR-4491, hsa-miR-4693-5p, hsa-miR-6741-3p, hsa-miR-3196, hsa-miR-6728-3p, hsa-miR-135a-3p, hsa-miR-4265, hsa-miR-4692, hsa-miR-4452, hsa-miR-135b-5p, hsa-miR-329-3p, hsa-miR-3938, hsa-miR-3689a-3p, hsa-miR-448, hsa-miR-30e-3p, hsa-miR-2355-5p,
hsa-miR-548aq-5p, hsa-miR-605-5p, hsa-miR-505-3p, hsa-miR-548au-5p, hsa-miR-595, hsa-miR-6775-5p, hsa-miR-1825, hsa-miR-29b-3p, hsa-miR-4680-3p, hsa-miR-340-5p, hsa-let-7g-5p, hsa-miR-5587-5p, hsa-miR-556-3p, hsa-miR-582-5p, hsa-let-7i-5p, hsa-miR-6508-3p, hsa-miR-3133, hsa-miR-92a-2-5p, hsa-miR-4739, hsa-miR-125a-3p, hsa-let-7f-2-3p, hsa-miR-138-2-3p, hsa-miR-4684-3p, hsa-miR-2113, hsa-miR-6836-3p,
hsa-miR-1972, hsa-miR-3675-5p, hsa-miR-4716-5p, hsa-miR-4267, hsa-miR-648, hsa-miR-193b-3p, hsa-miR-549a-3p, hsa-miR-6766-5p, hsa-miR-3613-5p, hsa-miR-6727-5p, hsa-miR-3142, hsa-miR-152-3p, hsa-miR-5582-5p, hsa-miR-4753-3p, hsa-miR-501-5p, hsa-miR-649, hsa-miR-1255a, hsa-miR-4701-5p, hsa-miR-6760-3p, hsa-miR-507, hsa-miR-548ai, hsa-miR-2682-5p, hsa-miR-6071, hsa-let-7c-3p, hsa-miR-379-3p,
hsa-miR-514b-3p, hsa-miR-22-3p, hsa-miR-548am-3p, hsa-miR-4724-5p, hsa-miR-4708-5p, hsa-miR-1237-5p, hsa-miR-1289, hsa-miR-6857-5p, hsa-miR-1290, hsa-miR-588, hsa-miR-153-5p, hsa-miR-2116-5p, hsa-miR-208b-5p, hsa-miR-4704-3p, hsa-miR-3674, hsa-miR-5688, hsa-miR-520f-3p, hsa-miR-6746-3p, hsa-miR-3159, hsa-miR-6716-5p, hsa-miR-6783-3p, hsa-miR-215-5p, hsa-miR-297, hsa-miR-4763-5p, hsa-miR-3939,
hsa-miR-516b-5p, hsa-miR-3658, hsa-miR-6129, hsa-miR-519c-3p, hsa-miR-5000-5p, hsa-miR-155-5p, hsa-miR-510-3p, hsa-miR-4695-3p, hsa-miR-6868-3p, hsa-miR-4733-3p, hsa-miR-559, hsa-miR-5094, hsa-miR-432-5p, hsa-miR-4284, hsa-miR-431-5p, hsa-miR-548k, hsa-miR-26b-3p, hsa-miR-6769b-5p, hsa-miR-4710, hsa-miR-148a-3p, hsa-miR-424-5p, hsa-miR-4289, hsa-miR-1237-3p, hsa-miR-7849-3p, hsa-miR-6077,
hsa-miR-548d-3p, hsa-miR-6785-5p, hsa-miR-5584-5p, hsa-miR-1292-3p, hsa-miR-1538, hsa-miR-1285-3p, hsa-miR-4761-3p, hsa-miR-513a-5p, hsa-miR-181b-2-3p, hsa-miR-5091, hsa-miR-4306, hsa-miR-3680-5p, hsa-miR-6816-3p, hsa-miR-548ap-3p, hsa-miR-1178-3p, hsa-miR-3922-5p, hsa-miR-1294, hsa-miR-5692b, hsa-miR-4433b-5p, hsa-miR-3934-5p, hsa-miR-4270, hsa-miR-4259, hsa-miR-381-3p, hsa-miR-200c-3p, hsa-miR-6504-3p,
hsa-miR-1912-3p, hsa-miR-4323, hsa-miR-1185-2-3p, hsa-miR-6715b-3p, hsa-miR-320c, hsa-miR-3686, hsa-miR-5692c, hsa-miR-6804-5p, hsa-miR-6124, hsa-miR-892a, hsa-miR-222-5p, hsa-miR-4286, hsa-miR-342-3p, hsa-miR-3190-5p, hsa-miR-4469, hsa-miR-548av-5p, hsa-miR-6762-5p, hsa-miR-579-3p, hsa-miR-1249-5p, hsa-miR-4733-5p, hsa-miR-7159-3p, hsa-miR-6511a-3p, hsa-miR-4722-3p, hsa-miR-8072, hsa-miR-4771,
hsa-miR-4731-5p, hsa-miR-651-3p, hsa-miR-4478, hsa-miR-3922-3p, hsa-miR-6778-5p, hsa-miR-486-5p, hsa-miR-3650, hsa-miR-183-5p, hsa-miR-8067, hsa-miR-6715b-5p, hsa-miR-4788, hsa-miR-548ao-3p, hsa-miR-664b-5p, hsa-miR-6814-5p, hsa-miR-2909, hsa-miR-136-5p, hsa-miR-6132, hsa-miR-150-5p, hsa-miR-1270, hsa-miR-4695-5p, hsa-miR-302a-5p, hsa-miR-519e-5p, hsa-miR-6505-3p, hsa-miR-3928-3p, hsa-miR-6885-3p
